Organism: Homo sapiens
Source: miEAA, miRTarBase mature

microRNAs (11):
hsa-miR-4769-5p, hsa-miR-4745-5p, hsa-miR-4428, hsa-miR-3173-3p, hsa-miR-6891-5p, hsa-miR-4654, hsa-miR-5089-5p, hsa-miR-561-3p, hsa-miR-4433b-3p, hsa-miR-5010-3p, hsa-miR-4481

microRNA set: TCHHL1
